GO term: regulation of intestinal cholesterol absorption
Species: Rattus norvegicus
Database: Gene Ontology annotations
Description: Any process that modulates the frequency, rate or extent of absorption of cholesterol into the blood, and the exclusion of other sterols from absorption.
Identifier: GO:0030300
Parent terms: is a regulation of intestinal lipid absorption
Regulates: regulates intestinal cholesterol absorption
Child terms with annotated genes: negative regulation of intestinal cholesterol absorption (2); positive regulation of intestinal cholesterol absorption (4)
Aspect: biological process
Evidence codes: ISO sequence orthology

Genes annotated directly: acts upstream of or within, ISO (4):
Apoa4 Apoa1 Lep Apoa2

Further genes annotated to more specific terms (6):
- Abcg5 (ATP binding cassette subfamily G member 5)
- Abcg8 (ATP binding cassette subfamily G member 8)
- Cyp8b1 (cytochrome P450 family 8 subfamily B member 1)
- Enpp7 (ectonucleotide pyrophosphatase/phosphodiesterase 7)
- Lpcat3 (lysophosphatidylcholine acyltransferase 3)
- Soat2 (sterol O-acyltransferase 2)
